abnormal organ/body region tumor incidence
Mus musculus (genes given as human orthologs), Harmonizome dataset MPO Gene-Phenotype Associations

anomaly in the expected number of tumors originating in a specific body region or organ in a given population in a given time period (Mammalian Phenotype Ontology, MP_0013152)

Link: http://www.informatics.jax.org/searches/Phat.cgi?id=MP:0013152
Set type: phenotype
Association: gene-phenotype associations from phenotyping studies of knockout mice
Measurement: association by various assays depending on phenotype

Genes (315):
A4GNT ABCB4 ACOX1 ACP3 ACTB ACVR1 AHR AIP AIRE ALOX15 AMHR2 ANXA7 APC APEX1 AR ARID4A ASXL1 ATAD5 ATM ATP11C ATP2A2 ATP2C1 AURKA AURKB B3GNT6
BAD BCL2 BECN1 BHLHA15 BHMT BIN3 BLM BLNK BMF BRAF BRCA1 BRCA2 BTG3 BUB1 BUB1B CABLES1 CAT CAV1 CBX7 CCNDBP1 CCNG1 CD34 CDC20 CDK11A CDKN1A
CDKN1B CDKN2A CDKN2C CDX2 CEBPA CERS2 CHD2 CHFR CHUK COP1 CREBBP CTNNB1 CTSG CUL9 CXCR6 CYLD DCC DCLRE1A DKC1 DNA2 DNAI7 DND1 DOK1 DOK2 DOK3
DRD2 E2F1 EAF2 EGR1 ENTPD5 EPM2A ERCC2 ERRFI1 ESR2 ETV6 EXO1 EXT1 F3 FAH FANCM FASLG FBXO4 FEN1 FHIT FLCN FLI1 FLT3 FOXM1 FOXO3 FSHR
FZR1 GAST GNAI2 GNMT GON4L GPRC5A GPX7 GRM1 GSTP1 GTF2IRD1 H2AX HACE1 HCK HELQ HIC1 HMGA1 HMGN1 HPRT1 HR HRAS HTATIP2 IFNG IGHM IKZF1 IKZF3
IL10 IL12RB2 ING1 ING2 INHA INPP5D IQGAP2 IRF1 IRF8 JAK2 KIT KITLG KMT2A KRAS KRT14 KRT9 LATS1 LIG1 LIG4 LMO7 LTBP4 LZTS1 MAD1L1 MAD2L1 MAPKAPK5
MC4R MCM2 MCM4 MCM8 MCM9 MDM2 MEN1 MET MGMT MIR122 MLH1 MSH2 MSH3 MSH6 MSMB MTF1 MTSS1 MTUS1 MUC2 MUS81 MYC MYD88 MYH14 MZF1 NBN
NCOA3 NCOA5 NDRG1 NF1 NF2 NFE2L2 NKX2-8 NKX3-1 NLRP6 NME1 NOTCH1 NQO1 NQO2 NR0B1 NR1H4 NUAK2 NUDT1 OGG1 PAQR3 PAX6 PCSK6 PDCD4 PER2 PINX1 PKD1
PLCD1 PLK1 PLK3 PML PMS2 POLD1 POLE POLG POLH POMC PPARD PPP2R1A PRDM2 PRDX1 PRF1 PRKAR1A PRKCA PRKCH PRKDC PRL PRLR PSMB9 PTCH1 PTEN RAD50
RALGAPA2 RASSF1 RASSF5 RB1 RBBP8 RC3H1 RECQL4 RET RGPD1 RIGI RINT1 RNF8 ROBO1 RPA1 RUNX1 S100A4 SAMD9L SAV1 SCRIB SF1 SFN SGO1 SIPA1 SIRT2 SKI
SKIL SLC29A3 SMAD3 SMAD4 SMAD9 SMAP1 SMARCB1 SMG1 SMURF2 SOAT1 SOCS1 SOD2 SPI1 SPRY2 SPTBN1 SRPX SSBP2 STAG1 STK11 STK3 STK4 SUV39H1 SUV39H2 TCF3 TCF7
TERC TERT TES TET2 TFF1 TGFB1 TGFBI THRB TLR2 TMPRSS11D TNFRSF13B TNFRSF1A TNFRSF1B TNK1 TOM1L2 TP53 TP53BP1 TP53BP2 TP63 TP73 TPX2 TRIM24 TRIM62 TSC1 TSC2
TSPAN33 TUSC2 TXNIP UACA UIMC1 UNG USP44 VHL WIF1 WWOX XPA XPC XRCC6 ZEB1 ZFHX3
